Set: MP_DECREASED_NEUTROPHIL_CELL_NUMBER
Species: Mus musculus
Database: MSigDB 2026.2.Mm, Mammalian Phenotype Ontology
Description: reduced count of the immature or mature forms of a granular leukocyte that in its mature form has a nucleus with three to five lobes connected by slender threads of chromatin, and cytoplasm containing fine inconspicuous granules and stainable by neutral dyes
Exact source: MP:0000222

Members (145):
Susd6, Samd9l, Serpinb2, Sfrp1, Il1rl2, Lig4, Dicer1, G6pc3, Avp, Hnrnph1, Flnb, Riox2, Macroh2a1, Itgal, Cxcl9, Csf3, Pnma8b, Mpl, Tifab, Glra2, Gt(ROSA)26Sor, Chrna7, Itgb2, Mfap2, Zeb1,
Morrbid, Itgam, Nampt, Pcsk9, Cr2, Il1r1, Kera, Bdp1, Zfp36l2, Lum, Rab27a, Cd40, Son, Ccl3, Nlrp12, Trem1, Myd88, Chst3, Jam3, Btk, Cd19, Il17ra, Adamts16, Spi1, Cebpa,
Ube2b, Arhgap15, Mgat4b, Gfi1b, Clec4e, Fam3d, Sdhb, Serpinb1a, Fbxo10, Mtor, Cxcl5, Prf1, 1700016L21Rik, Zfp574, Slc37a4, Fastk, Hax1, Ccr2, Mospd2, Msn, Rnase2a, Aspscr1, Ifnb1, Ecm1, Lgals2,
Mgrn1, Mfap5, Tnfrsf1a, Cd177, Tlr5, Clic5, Asxl1, Arid4a, Cib1, Il22, Itgae, Gfi1, Usp45, Pla2g10, Plscr1, Il23a, Synj1, Kiss1r, Il17a, Trp53, Mvk, Mthfd1, Fstl1, Prkcd, Acvr2a,
Sgpl1, C3, Cps1, Rabggta, Mfng, Cdc7, Nudt15, Tmem115, Pfkfb2, Spata24, Atl2, Myb, Tmem127, Pik3cg, Ptgs2os, Cerk, Zfp771, Cnn2, Tspan9, Gsx1, Bhlhe41, C3ar1, Stx11, F3, Bag3,
Rag1, Rexo2, Prdm11, Ltbr, Cxcl15, Ampd1, Bcl6b, Cd47, Tet1, Cftr, Atp5if1, Csf3r, Chic1, Usp32, Gnmt, Rac2, Nbeal2, Mdm2, Plac9, Pkn1
